Relations of Homo sapiens HNRNPDL in MSigDB transcription factor motif sets, through Pathway Commons

HNRNPDL has its expression controlled by AHR; EGR1; EGR2; EGR3; EGR4; LEF1; MAX; MAZ; MYC; MYOD1; NRF1; REPIN1; SP1; TFAP2A; TFAP2C.